autoimmune glomerulonephritis
Danio rerio, Alliance of Genome Resources disease annotations

An autoimmune disease of urogenital tract that is located in the renal glomerulus.

Identifier: DOID:0040094
Parent terms: is a autoimmune disease of urogenital tract
Evidence codes: IEA electronic annotation

Associated genes (2):
- fgl2a (fibrinogen like 2a): implicated via orthology, IEA based on Fgl2 (Mmu)
- fgl2b (fibrinogen like 2b): implicated via orthology, IEA based on Fgl2 (Mmu)
